H3K4me3 cardiac mesoderm hg19 (part 2 of 2)
Homo sapiens, Enrichr library ENCODE Histone Modifications 2015

Set type: genes marked by a histone modification in a cell type, from ChIP-seq
Resource: http://genome.ucsc.edu/ENCODE/downloads.html

Genes, continued:
RNF138P1, TOPORS, LOC388906, S100A10, PCDHGB4, MYCN, PPP1R7, MTUS1, LOC728723, TRADD, AKAP13, PSMC4, ZNF644, RAB2B, PCNT, PLPP4, ELK3, EXO1, CCDC28A, CLDN6, HTR1A, ATP10D, HOXB7, LOC100289178, DCAF12L1,
CEP126, PGAP3, TACR3, CCDC97, RAI1, GNG13, RBM20, SHISA4, NDP, TOP2B, RUNDC3B, LIF, SNORD43, PRRX2, HEYL, CCDC63, ODAD2, CCDC102A, CXCL6, BAG4, LOC283194, GALR1, TRIM71, GPR68, SP7,
ANKRD18DP, NTRK3, PAX6, FABP3, INSR, GHDC, CACNG4, BCL2L1, SYNCRIP, MROH8, DSC3, ICA1, DCBLD1, AEBP2, C16orf86, IFNLR1, PIR, KDM4C, MPZL3, MYRIP, SNRPD3, SNTB1, SLCO5A1, ACOT8, RBM23,
ZC3H7B, STK11IP, METTL18, ATF7IP, CRAMP1, NRK, SETMAR, PTENP1, MRPL13, DGKK, HPSE2, PRR15, PPP1R13L, CHURC1, PPARGC1A, NDNF, ZNF491, RNF207, RDH10, POLR2M, CALR3, TLCD5, SP5, C10orf67, SLC71A2,
SLC46A2, MC1R, SPOCD1, LOC100131289, MAPK1, ZFHX4, SLC2A1, EIF1AD, RGS10, STK25, TMEM138, MMP14, MID2, LOC728613, PDCD10, WFIKKN1, DPH6, ANKRD29, KIAA1586, VPS54, PLEKHO2, STX8, ARPIN-AP3S2, RND3, REV3L,
PROCR, NOTO, MYB, IL1RAPL2, SF3A1, CACNB3, INSYN2B, USP8, NOP53, FOXQ1, STXBP4, EIF2B5, HERPUD1, WDR3, ZBTB18, ST6GAL1, PFKFB2, PDE1B, CDH1, CLPX, SPR, ITM2A, EBF3, LOC100288069, ONECUT1,
KAT6B, DCLK2, SAMD4A, SCTR, NBEA, EXOSC2, SNORD29, RPP38-DT, LAPTM4B, DDX41, ANKS1A, ZNF793, TNPO3, OCEL1, PWWP2B, SMG8, VPS13B, DDX1, CARD10, POLE, CAV1, ZNF211, COPA, IRX6, PCDHA13,
FAM13A, MIR142, SNORD45B, PHF20, PSCA, PIGU, TGFB2, SH3BGRL3, MBNL3, PELI3, TSTD2, MIDN, UBAC2, ALOX12, PIK3C3, ZNF546, STX4, NCR3LG1, RASEF, ZSCAN31, LRRC73, GRM8, RNF40, PCP4L1, GPR27,
MICU3, CIMIP2C, MIR3656, LOC100289509, ASPNAT, IFT140, SMIM13, CCDC85B, STMND1, SLX4IP, LOC100287616, SMURF2, ICA1L, CCDC157, FER1L5, GSTM4, OSGIN2, RGN, ACO2, CD83, GUCY1A1, MARCHF10, SNRPC, RBPMS, HOXA7,
MOB2, EXOSC6, PLAAT5, UROD, PRKD1, LRRK1, ARCN1, BTD, DIP2C, PARP16, RANBP1, ADGRV1, H1-10-AS1, TMEM8B, LOC338799, LOC100129620, CORO7-PAM16, RB1, UBE2E1, AK7, SPEF2, SYVN1, YIPF6, UTP23, HECTD1,
ZFP36L1, PGBD2, FXYD6-FXYD2, ZNF557, IFT70B, RGS22, PHPT1, TAF4, SLK, GRIA3, WDR5B, MIR423, IER2, ARL4D, CCKBR, HLA-L, MIR1248, AGPAT5, GCA, MAP3K20, ZRANB3, COMMD5, ZNF319, TAF5, RPL15,
ARL6IP4, SDK2, SOX2, NOTCH2NLA, DBF4, SNORD75, NPAS2, ENDOV, FOXN4, MAT2A, ZCCHC3, MAP3K11, ATXN7, OSBP, GLUD2, FBXW8, SLC5A7, KCNJ8, GNGT2, ERBB3, NFE2L3, DOLPP1, SYDE2, ZNF776, ZNF75D,
MON1B, CASZ1, PHAF1, PEAK1, STAG3, PRKAA1, LOC100128788, CLN3, NPHP3-AS1, PLA2R1, HEMK1, HDAC1, AFAP1L2, PRXL2B, USP18, STYK1, LOC170425, LOC284648, NPAS3, CHORDC1, GDF2, PAFAH1B2, CCDC137, NMD3, SYNPO2,
HIGD2A, POLA1, ZNF408, CBX8, SLC35F3, STRN, NDUFS3, IRX4, LOC255480, KIAA0319L, POLR2B, EIF4E1B, RAET1K, GET3, TRIM36, LGALSL, CNN2, STX10, PHOSPHO2-KLHL23, GPR150, RASGRF2, SRSF8, ZNF382, MIR4754, KCNMB2,
MOV10, RALY, TUFT1, ZBTB37, MIR3184, ZNF473, SLC38A1, COPS8, PYGO1, LOC645206, PRR5-ARHGAP8, ANG, ARHGEF25, PNRC2, NDUFS5, PLCB4, CLDN9, DHDDS, GATA3, ASXL1, MAGI1, IDI1, OCA2, MAK16, FAM151B,
CLCC1, RAET1L, MESP1, FBXL21P, DHRS1, TCEAL3, MCM2, CUL5, SETD9, POLR2G, DACH1, PHETA2, SNORD58A, NF1, MOGAT1, APOBEC3C, SF3B3, ULBP2, ABLIM3, CDK10, LATS1, CDH23, METTL24, FMNL2, CHD3,
UFL1, NME5, MYO5C, STX1B, CDK1, HERC5, SRGAP1, SPCS1, RPS19, CCDC171, FGF8, DNAJB12, COG5, IRS4, TSR1, IRX3, SLC6A20, BAG3, FLJ43390, PACS2, DIPK1A, NEGR1, RASA1, KCTD10, EID2B,
MYO18A, FLJ35024, USP5, SUGP1, PCDH20, ANKRA2, ACTL10, FMO4, ZNF823, BCL3, PRXL2A, RPLP1, SP9, MRPL57, PDE7A, TRPM3, NCBP1, OSGIN1, OPRM1, JPX, SLC6A4, NPDC1, ZNF286B, LIN9, CHCHD6,
FLJ35946, SNORD68, RUVBL2, ERICH6B, BTN3A1, FASTKD2, ZIC3, TMEM216, ZNF365, FAM221A, RAB12, TMEM240, LRRC37A3, KY, LOC100271722, ZFP30, MTNAP1, NIPA1, TFIP11, RNF146, OSBPL9, RPS8, GOLPH3L, ACTC1, KDM2B,
AMOT, MIR3678, FBH1, SCP2, GRM3, PEX11B, ATRAID, RBM5, PCDHGB7, SPATA6L, LRRC34, NAV1, TMC5, MIR17HG, SCNN1G, LOC149837, ZBED3, RAD21L1, ATL1, ZSCAN21, SRPX, CDC40, OAS3, AVL9, TRIM56,
PCDHB1, DDX55, PRKAR1B, AFF2, FLI1, DOCK10, LOC100134368, DNAAF11, RBM26, SUSD5, RFX8, PMF1-BGLAP, DCPS, SKIDA1, MIR219B, OAZ3, ACBD3, UQCC2, UBE2J1, RCOR2, RPF1, REXO1, PITPNB, TTC4, EDNRA,
SH3GL2, SHLD1, PCDHGA10, PMS1, COQ2, NDUFAF3, CENPA, BASP1, MIR155HG, C17orf107, MRTFB, NAA38, LOC100129662, SLC71A3P, TSC22D4, ECEL1P2, SNORA65, SHC2, ZNF45, LOC400940, TMX4, C11orf71, CFAP69, COPS7B, CHMP6,
FYTTD1, MAF, CYB561D2, HDAC2, ABTB1, LINC01138, MECOM, CLDN23, NKX6-1, PDE9A, VMP1, ALOX15, COL24A1, DGKG, KIAA0930, ZNF33B, DGCR8, C1orf216, CREBRF, PLEKHG6, GTF2H2C, USE1, GCNT2, FAM32A, TRPA1,
ZNF586, SLC26A8, MTFP1, RYBP, YWHAQ, RPL23AP82, RASSF4, NIPSNAP1, RGL2, KCNK6, RBKS, P4HTM, SSU72, RBSN, CDKL3, SGK3, LPP, BAMBI, ERCC6, TPGS1, PLCXD3, ZNF579, MDH1, VPS45, TVP23B,
CPE, NME1, HCN1, APBB1, NDN, GPR19, ZNF354C, ARID2, ZMYND12, DAP3, ADAT3, ADAMTS7, SHROOM2, THAP6, PRCC, TUBB2A, PANX2, GABRB2, CKS2, SHFL, FRAS1, NRROS, MIR18A, EXOSC8, SDHC,
ICAM1, IQGAP2, ZNF345, SPAG8, CC2D2A, FUT2BP, GMNC, TM9SF4, RBM45, SNORD78, HAPLN3, SLC35G2, ZNF772, KCNJ2, ARID1A, EPO, TUBA1A, MIR19A, SLC4A11, ZC3HAV1L, SLC38A3, UBTF, SEC22C, LSM1, CHURC1-FNTB,
FGFR1, FAM120A2P, H3C13, LCOR, MICOS13, COL27A1, PGAM1, VGLL2, C1RL, FUOM, NPL, HMGA2, USP27X, ATG3, LAMB1, SPATA32, LOC100499177, MAP3K7, CTDSPL2, TMT1A, TPRA1, CNOT6L, IGF2BP2, PLAA, LEO1,
EDF1, HHIPL1, GOLT1A, LOC641518, GOSR2, XK, NEMP2, DMRT1, MED25, B3GALT5-AS1, HCFC1, RBM14-RBM4, CORO2B, HPDL, LHX1, SCNN1B, FAM91A1, ZNF114, ARMC8, ZFP3, ANAPC1, YWHAZ, ARMCX4, LOC100128338, LOC100288846,
BRME1, GDF7, TUBB4B, EXOC8, MYOF, ATAD5, SLC6A9, SCO2, PTGDR, LOC100507589, MRPS17, HPSE, CLHC1, SLC10A7, CDIP1, FRMD4B, ENOX2, KCNN2, SDHAF4, LTBP2, FRZB, CFAP298, SSNA1, PHOSPHO2, JADE2,
SHTN1, ALKBH7, EREG, TNRC6B, SNORD26, SVIL, BCL2L12, HSD52, MIR484, RAB42, PPP4R3B, MGME1, RSU1, GTF2B, SLC6A2, NSD1, VDAC1, CEP250, SEC24B, TRANK1, MTIF3, CBX2, GLIPR1L1, ITGAV, RARRES1,
IL17RB, LOC641467, CXorf38, TLCD4-RWDD3, SNORD74, NUP85, NRP2, KCNA5, CCDC15, ABHD14A-ACY1, ZMAT1, SUFU, ALKBH5, ARRB1, MYL4, GADL1, MIB1, TERF1, MRPL11, EFNA4, ITPA, DNAH10, NHSL2, UQCRFS1, GPR161,
RYR3, CCDC62, CBX3, MAPK6, DHRS4L1, BST2, DDX10, CADPS, TWF2, CLPTM1, LOC100131366, CHST13, PROCA1, SPAG5, SNORA3A, DRC10, PI4KB, CACNA1C, SNAI2, UBE2B, C17orf75, RAB33A, APOM, KLHL4, OBI1,
PLEKHG2, MIR1-2, CPLX2, TRH, IK, POGLUT3, PRIMA1, PELP1, SUMO1, LOC100506343, LOC389765, NPR3, MIR2682, FAM47E-STBD1, PTPMT1, GRB14, CDK13, ACTA2, MRPL4, ALDH7A1, CHST4, KIRREL2, BABAM1, DUSP2, HEXIM1,
SPTLC3, GJA5, LOC100129858, RPL27, ARSK, TMEM185B, KIF20A, IL17D, UBE2S, GLIDR, DOCK3, ZNF660, XRN2, DYSF, GRHPR, LACC1, NUCB1, TSNAXIP1, WSCD2, CDKN2C, EMBP1, ZNF850, TGFB3, RIMS2, MIR4710,
CHD4, AMDHD1, FAM86DP, GABRQ, EPB41L3, HSPA1L, PCDHGB5, CNTNAP2, ZKSCAN4, RWDD2B, SAMD13, PLOD3, OBSL1, UQCRQ, SLC35F6, RAB6D, SLC22A3, FAM78A, PRSS12, FOXN2, CORIN, ATF6B, RNF103-CHMP3, SLC16A10, OTUD4,
HECW2, PRELP, LOC728978, SLC25A4, TNK1, LOC220906, SH2B1, VGLL3, PTRHD1, GPN1, MYBPC2, TFPT, MIR4536-1, DCAF12L2, OCIAD2, MANSC1, GPT2, IFT43, CYP27C1, PRORP, CYB5D1, KCNK4, PGM5-AS1, H2AC20, MFN1,
DGKD, IER5, ST3GAL6, LOC728743, TMEM14B, STYXL1, NRIP1, LOC648809, CD2AP, RASGRP2, GALNT17, MAP3K13, BEND5, DNAJC13, NTSR2, AKR1B15, SLC12A5, SIAH1, EEF1A2, LENG1, CAPRIN2, PHKA2, LZTS3, CYP46A1, LOC100506930,
DLX6, PDE6D, TLK2, DNAAF1, DRC11, PPIA, NDUFV2, DDX31, LOC93622, IRF8, STAR, C1orf210, VPS26B, ACVR2B, LRIG3, COA7, KCTD8, EFS, CAMSAP1, MTRF1L, ARHGEF11, HLCS, GNAQ, TNIK, LOC100505483,
CCSAP, NHS, PIGB, LAYN, BTC, TRPC3, UNC50, RAB13, AUTS2, CXCL2, CDK8, POM121, MTMR11, H2BC8, HSBP1, CCDC39, SARM1, MACROD1, SPATA24, BACE2, APAF1, MAD2L1BP, ZNF641, RAB3C, RRP7BP,
TGIF2-RAB5IF, PYY, NACA, PLCL1, ZNF304, MPLKIP, BMI1, NUP107, CRIP1, GPC6, GLYCTK, NUP62, THNSL2, CBX6, NPM1, DLEU2, CCN3, LOC284798, STAG2, C22orf39, OBSCN, STKLD1, BMP1, PC, GAL3ST3,
TBX2, EIF2S3, CCNI2, CSAD, NPFFR1, FHOD3, RTL6, MAEA, MIR564, SCAF8, RNASE4, LOC100288748, SEC61A2, NOA1, FSD1L, HNRNPUL2-BSCL2, GPR173, CCDC170, CDIPT, SH3BGRL, ZNF41, NTN3, SNORD38A, HAR1B, MGMT,
PAGR1, PTP4A1, GGH, ANKRD34C, LHFPL3, SEPTIN7P2, TLN1, ZBTB44, SETD1A, RBM24, YWHAH-AS1, NPY1R, H2AC14, HOXA13, RARS1, C17orf100, GSTP1, CHRNA9, CCDC12, LOC344967, LOC100616530, MRI1, CFAP95, SLF2, SRP72,
ZBBX, SYCP2L, CFTR, HYI, ZCCHC2, GGA1, MTTP, ADAM5, FAM20B, PUS10, DNPH1, HBP1, RNF6, ATOH1, CCDC90B, APLF, CLIC6, EIF4EBP1, DPY19L3, CYTH1, SMAD4, SCRN1, PTPN21, ADAM9, MAST2,
PLEK2, MIR141, PIGV, BID, USP51, AKAP8, FBN2, PPP1R3E, SOX12, OIP5-AS1, SMIM26, NGRN, CHRNA5, ZC3HC1, C19orf81, PLCB1, KIF13B, LAMTOR5, MIR574, NOL4L, FAM161B, SMAD3, SCN1B, CFAP206, DMXL1,
PCNA-AS1, MYLK-AS1, ZNF876P, ZNF740, ANGPT1, HTR7, LIN28B, KCTD20, ZNF503-AS2, DIS3, HACD3, ROBO1, HMBOX1, ING5, SOX21, ZNF605, DIPK2A, SCRIB, LOC100506033, KCND2, EOLA1, DDX39A, SLC16A13, IL10RB, NDFIP2,
GABRG2, ZEB1-AS1, ZNF700, P3H4, NUP205, CFAP251, NPTX2, ZKSCAN8, CD38, ZNF101, ZNF22-AS1, CACNA1D, TMEM123, EWSR1, ITPRIPL2, ZSCAN22, GTF3C1, ZNF141, MOGS, ZNF446, ZNF165, NHEJ1, RPL19, MGC72080, LNPEP,
CSNK2A1, MED15, LOC100288432, APOC1, A1BG, CXXC4, HOATZ, RPS26, FMC1, NSG1, MCF2L2, COL8A1, FAXC, LOC100128640, TIGD6, INSYN2A, SF3A2, CRTC3, TMSB15A, FAM53C, MGC12916, ARHGAP4, CHMP2B, TPRN, CERT1,
CRYBB2P1, LMX1A, SH3KBP1, FBXO8, RBM42, MIR22HG, PDCD6IP, LINC01465, CCDC110, ACOXL, CEP89, SMC2, PROX1, ESPL1, MIR191, ARL14EP, DHRS7B, SCAMP2, GUF1, SLC35E4, BOD1L1, ZNF623, WASHC5, IGDCC3, HAGH,
ISLR2, PILRB, FST, PLAC9, DNAH8, RARA, UQCRH, ZXDA, LOC389033, MIR4520-1, LOC391322, MRPL39, MIR4492, PDCL3, DBIL5P, RHOC, ABCB8, ABHD14A, HOXA1, TYW5, CNNM2, PCDH9, RRAGA, TIMM22, COX10,
LOC100630918, IRAK3, ZNF14, ADAMTS14, CCNT1, NAA40, LOC100128811, ZNF688, ACTR5, GLCE, TP53INP2, PPP2R3C, RC3H2, BCL10, PPFIBP2, CT62, ADRB2, CA7, DGKH, SAMD14, LYSMD2, SFSWAP, SERINC1, LOC283089, CMPK2,
LOC113230, RELL2, NGDN, PICK1, CYB5D2, ITGB1BP2, MRPS18C, GSE1, RAB19, HTR6, UFC1, FHIP1A, FUZ, MTMR9, P4HA2, DRAM1, TSHR, TTC21A, OSMR, TMEM208, TBC1D14, IKBIP, COX20, BCOR, TINF2,
WDR54, HENMT1, FAABTP, MOB3A, MMGT1, CHSY3, RHOBTB3, TYW1B, SUZ12P1, LOC643650, GLE1, CLPSL2, RORA, HSD17B7, BRWD1, RPS27L, ZXDB, ANKRD27, LOC151534, EIF3F, LRP11, VSIR, HAUS6, RBM11, EOGT,
ASTN2, FBXL19, LOC339529, TMEM117, NOL12, SLC25A21, CAPS2, LOC286059, HSPB6, SNHG4, H2AC4, THEM4, MED11, SLC36A1, RAB18, EML5, MOCS3, PDCD11, ZNF771, BYSL, CLUHP3, MED10, BEX3, RPL14, VWA2,
DLST, GRIPAP1, SNRPD1, QKI, TMED10, LENG8, CARD8-AS1, NPR1, TSHZ2, LZIC, ZNF75A, RESF1, SETDB2, LOC100507495, ANKK1, MIR302C, ZNF658, NUDCD2, H4C1, DLEC1, TMEM63B, RBM12B-AS1, AVEN, SOWAHD, PPOX,
POM121C, VIM, ULK1, LDHA, ARSJ, SEC24C, GGNBP2, GLT8D2, SNCB, ADORA2B, ZNF155, GSEC, MIR4645, ZNF484, PKP3, CWC27, PTMA, SCIN, WDR70, INTS15, MRPS12, SSPN, RIMOC1, POLR2J, SNAP91,
ADAMTS8, CCDC38, SNORD36B, MCFD2, STK17A, LOC100506451, KCNA7, POLR1A, BTN2A2, MIR20A, SNORA61, MIR3655, TTYH2, CENPBD1P, HCG11, ADAMTS9-AS2, ZNG1C, PCBD1, KAT2B, DHX29, ING3, PSME1, MPV17L, PCDHA7, MIR4784,
COQ10A, LOC285074, ESRP2, RPS27A, MRPS22, SPMIP4, MOB1B, HIPK3, SUV39H1, SNRNP27, ZNF805, KIRREL1, TGFA, MREG, ADPRH, H2BC18, ABHD10, STOX2, GLRA2, TTLL7, LDLRAD4, ZNF418, CHGB, MAP1S, RIF1,
CIDECP1, HCK, KLHDC1, NPRL2, RPS6, PSMB2, MSX2, SNORA13, ST20-AS1, AGTR1, UCP1, THAP4, TNRC18, GSTO1, FIBIN, PHLDA3, SAXO2, WDFY1, C8orf48, ZNF830, LOC440356, SNORD18A, SNORD36A, PLTP, TNFRSF10B,
DIS3L, CENPT, SMC3, ZNF335, ST6GAL2, M6PR, LOC338651, ASAH2B, PHF8, IL12A, ELAPOR1, FTSJ3, SNORD50A, EPC2, SLC35A2, USP9X, COL1A2, MYO1D, DUSP28, CCDC24, THUMPD3, CENPO, SHISAL2B, SEC11A, KLC4,
STK35, ST13, SLC6A7, PCDHA10, MIR19B1, LINC00240, RFXAP, MARCHF8, RNF144B, DLL1, ANXA3, CKAP5, ECHDC1, RUSC1-AS1, RPS9, CTSA, DLG1, CCNJ, NOP58, CHRDL1, CRYGD, KDM4A, LRRC4, HS3ST3B1, LOXL4,
SPAST, NAPEPLD, DOCK2, RAB40C, UNK, ACP6, MOB4, TMEM53, DCUN1D4, MLPH, PDZRN4, B4GALNT4, DNAJC28, TARS2, SLC37A2, HIF3A, PBRM1, MIR3936HG, ARHGAP11A, LOC440700, GUCY1A2, PHYKPL, UBXN2A, TRIB3, PPP4R3A,
PNMT, KSR2, DHX9, MUTYH, ADRB1, TAF3, PPIL6, SNORD49B, SYNE1, SNORA57, ST8SIA3, PABPC5, H2BC6, HAS2, VPS4A, ZNF503, SYF2, IFT74, ATG9A, TRAF3IP2-AS1, BMS1, ZNF718, MX1, CGREF1, MIR1281,
FRAT2, STK33, ARHGAP10, AP3S2, HIPK1, PGM1, PTGER4, LOC100506866, MMP25, C11orf91, RPRD1A, CDK2AP2, HEXD, RBM14, SNORD104, KIF12, LOC284440, C2orf15, OTUD7B, LIN7A, TM9SF1, GOLM2, MADD, MIR137, MLLT6,
SLC71A1, SLC35F4, NAGLU, RTL8A, OAF, CARINH, DENND10, SAMHD1, IRX5, MME, HAND2-AS1, HSPH1, MAP4, RIOK3, UGCG, TCEAL1, GPR101, P2RX5-TAX1BP3, NUP214, SNORA78, AP4S1, ZWILCH, TRIM21, TOR1AIP1, PLA2G4C,
KIF20B, LOC344595, ELP6, SLFN12, PLPP3, LOC401588, CTDSP1, TRIM28, APOC1P1, WIPF1, ZFPL1, LOC100132111, ZNF615, POLR2J3, ATF7, IKZF4, LOC400027, ING1, BTAF1, MAGEL2, DYNLT5, WDPCP, SNORA50C, CCDC85A, EIF4A2,
EPS8, RNF167, WDR13, ST8SIA5, AKAP12, TBXT, ZNF429, ZNF689, LOC100131193, ARMCX1, ADARB2, EID3, KRT18P55, PLSCR3, RBM34, GPALPP1, LYPLA2, NMRAL1, DSCAM, ZNF292, SON, TAC1, COPG2, CCDC184, PLAGL1,
IFITM3, MIS18BP1, PIGS, PHKB, MIR4449, RARG, MYCBP2, NSUN3, UTS2B, SIX4, EXTL1, AAK1, HOPX, TNC, RPS12, PAM, NKAPD1, DPF2, GCDH, LYPD6B, MIR4740, JADE1, AP1S3, LOC728819, MIR4521,
CCDC124, AASDH, COXFA4L3, GEMIN7, MIR4469, PCDHA2, RXYLT1, ALDH1B1, PIP4K2B, YPEL2, CDHR1, DNAAF4-CCPG1, LRRCC1, CTSO, FAM169A, ZFTRAF1, PRDM1, MIR149, ADGRL4, CTNS, STRIP2, IQCH, LOC100506810, SEMA3C, DTX3L,
KIAA0753, PBLD, CA12, DLX1, SART3, CXCL1, PGPEP1, CCT2, TMUB2, CEP63, ANKRD44, POC1B, TBC1D1, MIR367, ELMOD1, RNF38, UCN, RBM48, LINC00574, ANKHD1, ADGRB3, AMER3, FBXL16, ZNF432, ANGEL2,
ZNF707, FBXL12, NYNRIN, CHL1, ERAP1, MIXL1, JRK, EEF1DP3, ID3, ARMCX5, CERS2, NFAT5, FAM13C, CDH3, ZFP64, SNHG29, FRRS1L, ACIN1, IL1RAPL1, MIA3, GARIN5A, LLGL1, H2BC7, GABRA5, LOC439994,
RNF220, GABRA1, MAP7, ZNF827, RASSF2, KIF9-AS1, NTS, CDC25A, SLC1A1, FBXO48, SLC25A38, LOC100507266, SLC35F5, AIRE, CCDC152, CCZ1, SLC30A2, EIF3L, SHROOM1, MYCBPAP, RABEP2, TMPPE, NR1H2, FADS6, UTP25,
FMO5, MIRLET7I, NOP9, GLB1L3, GAS2, PANK2, B3GAT2, PATJ, FAM219B, TICAM1, CFAP77, PPP3CC, IRF1, ZNF783, DHX30, FBXO39, AKIRIN2-AS1, EIF4G3, ACBD7, RCOR1, SNORA17A, SHISAL2A, DPCD, GRIK2, TTPA,
CASP8AP2, STRADA, THAP10, MEOX2, KLC2, ATF5, C12orf42, SLC22A5, LGI4, EPM2A, TLNRD1, LDHC, C8orf34, PFAS, MRPS11, LRRC71, TIGD7, MED13L, DHODH, PLBD1, KIAA0586, KLRG2, SHISA5, TM6SF2, RAB6C,
SPATA33, PLPPR4, YAE1, TAPBPL, NRN1, VPS4B, RTN4RL2, IGF1R, SMCR8, IQSEC3, EFNB2, ZNF426, MCM3AP-AS1, C11orf96, PACRGL, COLGALT2, EED, MESP2, MFSD1, RPL36, GPR137C, ZMAT3, SKIC8, PDCD6, TMEM18,
LAMA3
